Organism: Mus musculus
Source: Gene Ontology annotations
Aspect: biological process
Evidence codes: IBA biological aspect of ancestor; IDA direct assay; IEA electronic annotation; ISO sequence orthology; ISS sequence or structural similarity

Genes annotated directly (11):
- Ret (ret proto-oncogene): involved in, ISS; IEA; ISO
- Gdnf (glial cell line derived neurotrophic factor): involved in, ISS; IBA; IEA; ISO
- Gfra4: acts upstream of or within, ISO | involved in, ISS; IEA; ISO
- Sulf1 (sulfatase 1): involved in, IDA PMID:17720696; IEA
- Gfra1: involved in, ISS; ISO; IEA
- Nrtn (neurturin): involved in, IDA PMID:8945474; IBA; IEA; ISO
- Artn (artemin): involved in, IBA; IEA; ISO
- Sulf2 (sulfatase 2): involved in, IDA PMID:17720696; IEA
- Pspn (persephin): acts upstream of or within, ISO | involved in, ISS; IBA; ISO
- Gfra3: involved in, ISS; IEA; ISO
- Gfra2: involved in, ISS; IEA; ISO

Further genes annotated to more specific terms (5):
Atf4, Ddit3, Gdf15, Gfral, Mmp14

GO term: glial cell-derived neurotrophic factor receptor signaling pathway
The series of molecular signals initiated by a ligand binding to a glial cell-derived neurotrophic factor receptor.
Identifier: GO:0035860
Synonyms: GDNF receptor signaling pathway; glial cell derived neurotrophic factor receptor signaling pathway; glial cell line-derived neurotrophic factor receptor signalling pathway; glial cell-derived neurotrophic factor receptor signalling pathway
Parent terms: is a cell surface receptor protein tyrosine kinase signaling pathway
Child terms with annotated genes: GDF15-GFRAL signaling pathway (6)
